Carnitine-Acylcarnitine Translocase Deficiency
Rattus norvegicus, PathWhiz, Enrichment Map gene sets

Identifier: PW000493
Note: members projected from human orthologs

Genes (10):
Crot, Acsl1, Cpt2, Crat, Pex13, Abcd2, Slc25a20, Pex11g, Abcd1, Pex14
